Organism: Homo sapiens
Source: Harmonizome dataset CCLE Cell Line Gene CNV Profiles
Set type: cell line
Association: gene-cell line associations by copy number variation of gene across cell lines
Measurement: copy number variation by microarray

High copy number (798):
ZNF835, PEG3, ZNF542P, ZNF471, ZNF583, ZNF667-AS1, ZNF582, ZFP28, ZNF470, ZNF667, PEG3-AS1, ZIM2, MIMT1, SMIM17, ZNF582-DT, ZNF71, METRNL, TRIM7, OR2K2, ZNF483, ECPAS, SLC36A1, SLC36A2, ZNF300, SLC36A3,
FAT2, IK, DND1, CD14, MIR3655, TMCO6, NDUFA2, WDR55, HARS2, VTRNA1-1, HARS1, VTRNA1-2, VTRNA1-3, ZMAT2, YIPF5, ITGB3, PTGR1, CCDC85A, EFEMP1, MIR217, MIR216A, PCDHB2, PCDHB3, PCDHB1, PCDHB4,
PCDHB7, PCDHB14, PCDHB19P, PCDHB15, PCDHB18P, PCDHB5, PCDHB16, PCDHB8, PCDHB11, PCDHB12, PCDHB13, HMHB1, SPARC, LINC00662, APBB3, SLC35A4, EIF4EBP3, SRA1, CD74, NDST1, SYNPO, RBM22, DCTN4, GPX3, ZNF300P1,
CCDC69, GM2A, ANXA6, TCOF1, MIR216B, IGIP, NMUR2, PSD2, TNIP1, SPINK1, SPINK9, PCDHB9, PCDHB10, SCGB3A2, C5orf46, SPINK13, SPINK7, SPINK14, SPINK6, PCDHAC1, PCDHA12, PCDHA13, PCDHAC2, FBXO38, TAF7,
SLC25A2, GNPDA1, G3BP1, RNF14, ATOX1, PCDHGB8P, PCDHB17P, PCDHB6, PCDHGC5, PCDHGC4, PCDHGC3, PCDH12, LOC729080, PCDHGA3, PCDHGA7, PCDHGA4, PCDHGA8, PCDHGA2, PCDHGA1, PCDHGA5, PCDHGB4, PCDHGB5, PCDHGB6, PCDHGB7, PCDHGB1,
PCDHGB2, PCDHGB3, PCDHGA10, PCDHGA9, PCDHGA6, PCDHGA11, PCDHGA12, MIR5197, ARHGAP26-AS1, DELE1, SPRY4, GLRA1, NDFIP1, NR3C1, ARHGAP26, NRG2, STK32A, DPYSL3, MATR3, PAIP2, ANKHD1, ANKHD1-EIF4EBP3, SLC4A9, RPS14, CDX1,
SLC6A7, ECSCR, STING1, ARSI, CAMK2A, IL17B, IRGM, PURA, DNAJC18, MZB1, PROB1, SPATA24, SLC23A1, JAKMIP2, JAKMIP2-AS1, RELL2, HDAC3, FCHSD1, ARAP3, LOC100505658, DIAPH1, PCDH1, PDGFRB, CSF1R, PFDN1,
CYSTM1, HTR4, HBEGF, MYOZ3, GRPEL2, PCYOX1L, PPP2R2B-IT1, ADRB2, HMGXB3, TIGD6, SLC26A2, PPARGC1B, ARHGEF37, CARMN, MIR143, MIR145, CSNK1A1, KCTD16, SMIM3, FCAR, SPINK5, MIR548F3, AFAP1L1, SH3TC2, ABLIM3,
C11orf65, POU4F3, NLRP7, NCR1, GPR151, UQCRFS1, PDE6A, PCDHA11, ZNF829, GRXCR2, PRELID2, NLRP2, LINC00906, LOC100505835, PLAC8L1, SH3RF2, NLRP5, TCERG1, ZNF628, NAT14, SHISA7, ISOC2, UBE2S, GP6, TMEM86B,
PPP6R1, HSPBP1, ZNF345, ZNF567, ZNF790-AS1, ZNF790, RBM27, TMEM150B, BRSK1, RPL28, TMEM238, IL11, COX6B2, GARIN5B, TMEM190, KMT5C, EPS8L1, RDH13, ZNF382, ZNF461, ZSCAN5B, GALP, ZNF444, PPP2R2B, KIR3DL1,
LARS1, ZNF529, SBK2, SBK3, ZNF579, FIZ1, SSC5D, ZNF568, ZNF420, TNNT1, DNAAF3, PTPRH, TNNI3, SYT5, ZNF850, POP4, NLRP8, ZNF787, NLRP13, ZNF524, ZNF865, ZNF585A, ZNF585B, ZNF383, LOC284412,
ZNF581, U2AF2, ZNF580, CCDC106, ZNF784, VSTM2B, FBLN5, TC2N, PPP1R12C, NLRP11, NLRP4, ZSCAN5A, GADL1, LOC284395, C19orf12, PRDM2, MEIS1-AS3, MIR4778, ETAA1, TGFBR2, ZNF875, EPN1, DFFA, CENPS, CENPS-CORT,
CORT, PDPN, PLEKHF1, URI1, MIR4632, ADCY9, DRAXIN, FBXO2, MAD2L2, FBXO6, DISP3, SLC45A1, ANGPTL7, MTOR-AS1, UBIAD1, LOC644838, CA6, CFAP107, AADACL4, PRAMEF12, LOC400736, AADACL3, ZNF527, ZNF569, RBP7,
DHRS3, MASP2, TARDBP, CIROZ, PLOD1, MIIP, MFN2, TNFRSF8, KIAA2013, AGTRAP, MTHFR, LILRP2, CCNE1, RNU6-48P, TNFRSF1B, FBXO44, MTOR, SRM, EXOSC10, PRKCQ-AS1, PRKCQ, PRAMEF1, PRAMEF16, LRRC38, PEX14,
NMNAT1, KLF6, ANKRD20A4P, PGD, CASZ1, LILRB1, LILRB4, NPPA, NPPB, NPPA-AS1, CLCN6, KIR2DL4, NLRP9, COL18A1, TMEM201, UBE4B, VPS13D, PRAMEF11, PRAMEF17, PITRM1-AS1, PITRM1, LZIC, CTNNBIP1, PRAMEF14, PRAMEF9,
PRAMEF15, LILRA1, VSTM1, TARM1, LOC399715, OSCAR, IL15RA, ANKRD16, FBH1, MIR3155B, MIR3155A, RBM17, IL2RA, GDI2, ENO1-AS1, ENO1, OR2V2, LOC391003, PRAMEF19, MYADM, LINC00309, SERTAD2, LOC339807, LILRA2, KIR3DX1,
LINC00707, ADNP, DPM1, KCNG1, MIR512-1, MIR1323, MIR512-2, MIR498, ACTR2, MIR520E, MIR515-2, MIR515-1, MIR519E, MIR519C, MIR520B, MIR526B, MIR518F, MIR518B, MIR518C, MIR1283-1, MIR523, MIR521-2, MIR517A, MIR524, MIR525,
MIR520A, MIR519D, MIR526A1, MIR520C, MIR520F, MOCS3, BCAS4, LAIR2, TMEM51-AS1, SLC1A4, LOC400958, CEP68, UGP2, NDUFA3, PFKP, PIK3CD-AS1, TMEM17, CLSTN1, OSBPL10-AS1, DBIL5P2, OTX1, LOC100132215, PFKFB3, UBE2E2, VPS54,
CACNG6, MIR935, CACNG8, SPRED2, MDH1, LINC00691, MIR645, LGALSL, MIR4434, CALML5, AFTPH, UCN3, TUBAL3, CALML3, NET1, RAB1A, MIR519B, ASB13, CNOT3, LENG1, HNRNPA1P10, TMC4, MBOAT7, WDPCP, TFPT,
PRPF31, MIR5192, FAM161A, CCT4, PIK3CD, B3GNT2, AKR1C8, TSEN34, STT3B, MEIS1, PRAMEF20, NR1D2, RIPOR3, CACNG7, PRKCG, NKIRAS1, RPL15, LENG9, CDC42EP5, LENG8, THRB-AS1, LILRA3, LAIR1, PARD6B, TASOR2,
LILRA4, LINC00705, MANCR, CEBPB, AKR1C4, AKR1C3, LILRB5, UBE2E1, COMMD1, MIR4792, RARB, PTPN1, ZNF860, OXSM, NGLY1, LINC01270, TOP2B, MIR4442, AKR1E2, CCDC88C, NEK10, AKR1C6P, LILRA5, LINC00692, VENTXP7,
EHBP1, ATP9A, LILRB2, SALL4, XPO1, THRB, AKR1C1, OSBPL10, RPS9, PDE4DIP, FFAR3, FAM209B, FAM209A, RTF2, GCNT7, KAZN, CASS4, CSTF1, AURKA, MIR646HG, MIMS2, TTYH1, EDN3, SLC4A7, EOMES,
AKR1C2, CDH26, MIR4752, LINC00693, LOC100506384, SNORA70B, LRRC3B, PCDHA10, APRG1, TBCD, GPD1L, MIR4533, NFATC2, MIR3194, AZI2, CMC1, TFAP2C, ZNF831, LRFN3, HCST, TYROBP, PPP1R3D, FAM217B, PHACTR3, SYCP2,
ZNF565, ZNF146, PEX13, NELFCD, PRELID3B, SLMO2-ATP5E, TUBB1, CTSZ, ATP5F1E, MC3R, VRK2, MIR3714, ARHGAP33, VILL, MIR26A1, HSPB6, PROSER3, LIN37, IGFLR1, PSENEN, U2AF1L4, KIRREL2, APLP1, NFKBID, NPHS1,
ZFP64, CLIP3, ALKBH6, SDHAF1, SYNE4, AHSA2P, COX7A1, ZNF385D, DEMA1, LOC339803, SANBR, CBLN4, PUS10, BCL11A, FANCL, ZCWPW2, WDR48, LINC01122, GOLGA4, REL-DT, PAPOLG, REL, C9orf152, DCLK3, EPM2AIP1,
DAZL, PALM2AKAP2, SLC22A13, SLC22A14, PLCL2, MYD88, OXSR1, ACAA1, DLEC1, PLCD1, PRODH2, GNAS, KMT2B, THAP8, POLR2I, TBCB, CAPNS1, USP34, MIR4432, TXNDC8, TRANK1, KRTDAP, ANP32B, MLH1, SLC25A33,
DMKN, LOC100506469, GAPDHS, SBSN, TMEM147, TGFBR1, HNRNPCL2, SEC61B, ALG2, COL15A1, ABITRAM, MIR32, RBM38, CTNNAL1, MIR128-2, COX6B1, ETV2, ZBTB32, UPK1A, UPK1A-AS1, MIR296, MIR298, GNAS-AS1, LRRFIP2, STX16,
NPEPL1, STX16-NPEPL1, MIR4790, KCTD15, PDCD6IP, PMEPA1, SCARNA16, SNHG20, TMOD1, TDRD7, STAC, WDR62, LINC00158, LOC286359, MIR4532, PTPN3, LOC339622, MIR4316, LOC100507351, ZBP1, PCK1, QTGAL, CTCFL, RAB22A, SPO11,
MIR4325, MTRNR2L3, RAE1, APCDD1L, APCDD1L-DT, RGS9BP, ANKRD27, NUDT19, CCDC158, PDCD5, ACVR2B-AS1, ACVR2B, FFAR2, BMP7, CIMIP1, PPP3R2, RNF20, HEMGN, TRMO, GARRE1, TRIM14, NANS, PYCR1, MAFG-AS1, MAFG,
SIRT7, GALNT12, ATP4A, HAUS5, RBM42, FOXE1, DPH3, OXNAD1, XPA, NCBP1, ACTL7B, ACTL7A, FRRS1L, CLASP2, TMEM245, P4HB, ALYREF, ARHGDIA, PCYT2, NPB, ELP1, SCN10A, SHROOM3, FBXL2, LURAP1L,
MIR4270, METTL6, COLQ, EAF1, TXN, TRIM47, MRPL38, TRIM65, UNC13D, WBP2, NPTX1, ARL8B, EDEM1, TSTD2, LSM14A, RFTN1, SETMAR, PGAP4, RBMS3, CTSV, CHST8, GAS2L1P2, CCDC180, LPAR1, LINC01501,
FLJ45079, DIRAS2, EPB41L4B, LOC100128682, FAAP24, LILRB3, CEP89, MUSK, MGAT5B, ITGA9, UBP1, VAPB, PPP1R27, MCRIP1, GCGR, CAVIN4, TMEFF1, XYLB, PDCD2L, LOC400684, EXOG, GRIN3A, GPI

Low copy number (1589):
CFD, SHANK3, NOTCH1, LYPD5, PRTN3, VAV2, ITGB6, TEAD4, LINC00311, EGR4, ANP32A, NOX5, SMAD6, PLSCR5, GAL3ST2, LY75, ELANE, MIR5093, CSN1S2AP, CD302, ZNF404, SGMS1, STAG1, DGKG, ANP32A-IT1,
CORO2B, CNOT6L, GNAQ, LY75-CD302, MIR4673, D2HGDH, RPL23AP82, MED16, ZNF45, AP3D1, RABL2B, MARCHF7, SPESP1, PKP2, MIR4278, SLC35G2, EFNA5, ENPP6, ZNF283, ACR, TENT4A, MIR4312, TMEM233, MNAT1, LOC727710,
RBMS1, ANAPC10, LOC100505715, ZNF600, ZNF223, CCDC181, SLC19A2, LINC00626, ATP1B1, BLZF1, C12orf56, SMCO2, KCNAB1, LOC574538, SLC6A12, KMT5B, CHKA, SPRY2, PLA2R1, RASIP1, MAMSTR, FUT1, IZUMO1, FGF21, NTN5,
DBP, CA11, MEIS3, KCNJ14, SPHK2, RPL18, CYTH2, LMTK3, MIR320E, FKRP, STRN4, TMEM160, ZC3H4, SLC1A5, SAE1, SNAR-E, AP2S1, INAFM1, NRON, SLC25A25, NAIF1, EEIG1, DPM2, PIP5KL1, MIR2861,
CDK9, MIR3960, FPGS, ST6GALNAC4, ST6GALNAC6, CFAP157, MIR3911, PTRH1, STXBP1, TTC16, SH2D3C, TOR2A, RPL12, SNORA65, ZNF79, APOE, TOMM40, NECTIN2, MIR3190, MIR3191, BBC3, CCDC9, ACTN3, RBM14, CCDC87,
ZDHHC24, CCS, RBM14-RBM4, SPACA4, SACK1E, FBXO33, PATL2, RSRC1, MFSD11, B2M, TMEM132D, SPG11, PAPPA, RASEF, KRTAP9-3, NCK1, TBC1D4, TRIM69, BRINP2, ZBTB43, ZBTB34, KRT79, KRT78, IGFL1, ROBO1,
GGTA1P, IGFL3, IGFL4, CUTALP, PHF19, ZNF114, NOP53, ZNF541, SNORD23, SLC8A2, TPRX1, NAPA, TMEM143, CARD8-AS1, SELENOW, ODAD1, EMP3, KPTN, NAPA-AS1, CABP5, PLA2G4C, SYNGR4, KDELR1, ADM5, CPT1C,
MIR5088, PRMT1, BCL2L12, IRF3, FLT3LG, SCAF1, SLC17A7, GFY, PIH1D1, ALDH16A1, PTH2, CD37, RCN3, DKKL1, MIR150, SNORD32A, SNORD34, SNORD33, RPL13A, RPS11, SNORD35A, SNORD35B, TEAD2, NOSIP, RRAS,
PRRG2, PRR12, FCGRT, MIR4324, C5, SLC6A16, DPRX, ZNF546, PSMC4, MIR4530, ZFP36, GMFG, LRFN1, MED29, PAF1, SUPT5H, DLL3, TIMM50, PLEKHG2, ZNF780A, RPS16, LGALS14, ZNF780B, SAMD4B, LGALS16,
LGALS17A, CLC, EID2B, LOC100129935, EID2, SELENOV, LGALS13, LEUTX, DYRK1B, HSD17B14, BCAT2, PTGIR, DACT3, GNG8, DACT3-AS1, PRKD2, PNMA8B, PNMA8A, NPAS1, ARHGAP35, OBI1-AS1, ENG, AK1, MIR4672, NIBAN2,
PLEKHA4, PPP1R15A, KCNA7, NTF4, LIN7B, CGB8, CGB5, CGB7, CGB1, CGB2, SNAR-G1, SNAR-G2, CGB3, LHB, SNRNP70, RUVBL2, C19orf73, TULP2, MVB12B, LRSAM1, ZNF284, LOC100379224, ZNF225, ZNF224, ZNF234,
BCL3, IGSF23, CBLC, TRAPPC6A, APOC4-APOC2, RELB, CLASRP, APOC4, APOC1, GEMIN7, APOC1P1, ZNF296, PPP1R37, BCAM, MIR4531, CEACAM19, CEACAM16, APOC2, BLOC1S3, CLPTM1, CYP39A1, ZNF808, BBS1, NPAS4, PELI3,
MRPL11, TBC1D17, MIR4750, MIR4751, MIR4749, PTOV1-AS1, PTOV1, SULT2B1, DIRC3, DOCK1, C16orf46, LRRTM2, FRMD6, DMXL1, GPHN, ANGPTL2, ZNF611, ZNF137P, ZNF701, PLXNB2, ZNF813, TPM3P9, GSN, GIPR, MIR642B,
MIR642A, FBXO46, SNRPD2, QPCTL, CNTRL, RAB14, LOC388553, DMWD, SIX5, RSPH6A, DMPK, SYMPK, NANOS2, NOVA2, FOXA3, IRF2BP1, MYPOP, CCDC61, MIR769, PGLYRP1, TSKS, TRAF1, BICRA, EHD2, CRX,
ELSPBP1, EXOC3L2, KASH5, FBL, C5AR2, C5AR1, MIR641, ZNF112, ZNF235, ZNF227, ZNF233, SIGLEC16, CCNP, TTC9B, MAP3K10, PPP5D1P, CCDC8, SIGLEC11, BMPR2, PPP5C, MYO15A, SYT3, LRRC4B, KCNC3, EMC10,
ASPDH, NR1H2, NAPSA, NAPSB, JOSD2, POLD1, GARIN5A, SPIB, MYH14, MYBPC2, FTL, GARNL3, SLC2A8, GYS1, DHDH, ZNF226, ZNF155, ZNF221, ZNF222, ZNF230, SNAR-C3, SNAR-C4, PVR, ZNF180, NKPD1,
ZNF229, MED25, FUZ, ABCA12, HAS1, MIR125A, MIR99B, MIRLET7E, SPACA6, FPR1, FPR2, PPP2R1A, ZNF534, ZNF836, ZNF610, ZNF880, MIR643, ZNF528, CTSF, DPP3, ZNF616, GPR32, SNORD88C, CLEC11A, AKT1S1,
AP2A1, TCF7L1, LINC00639, SPANXD, CYP2B6, TLN2, GYPB, PPP6R2, KRT8, CNTNAP5, DENND6B, SMAD3, LOC284379, SERTAD1, SERTAD3, HIPK4, PRX, PLD3, SBF2, CLDN10-AS1, CLDN10, CMYA5, STOM, MIR330, EML2-AS1,
EML2, GPR4, KLK5, KLK3, KLK8, KLK9, KLK12, KLK10, KLK11, KLK14, KLK13, CTU1, KLKP1, SIGLEC9, SIGLEC7, KLK4, SIGLEC17P, CD33, IGLON5, SIGLECL1, CLDND2, C19orf84, VSIG10L, ETFB, NKG7,
LIM2, ZNF175, LINC01530, SIGLEC10, LOC100129083, CEACAM18, SIGLEC8, SIGLEC6, ZNF428, SRRM5, ZNF576, CADM4, LOC100128568, RANBP3, RFX2, TENT2, CARD8, BSPH1, SULT2A1, NAALADL2, MIR4754, ZNF497, A1BG-AS1, A1BG, ZSCAN22,
ZNF837, BIRC8, FAM90A27P, VN1R4, ZNF845, ERCC1, POLR1G, PPM1N, FOSB, RTN2, PPP1R13L, ZNF285, ZNF749, ZNF17, VN1R1, AKT2, ZNF321P, ZNF320, NETO2, IZUMO2, SNAR-D, SNAR-B2, SNAR-B1, DNAJA2, NUCB1,
CEACAM22P, HIF3A, VN1R2, ZNF347, ZNF613, ZNF350, ZNF614, ZNF615, ZNF432, ETHE1, LYPD3, ZNF575, PHLDB3, IRGQ, PINLYP, SHANK1, ZNF766, ZNF480, ZNF649, SNORD88A, SNORD88B, ACP4, C19orf48P, PNKP, ZNF473,
ZNF578, ZNF256, CREBBP, EPHA3, BLVRB, ZNF331, C19orf47, ZNF761, MIA-RAB4B, RAB4B-EGLN2, EGLN2, SNRPA, RAB4B, MIA, CHRNB3, LOC644936, SPZ1, B9D2, EXOSC5, TMEM91, BCKDHA, TGFB1, TMEM277P, KLK1, KLK6,
KLK7, KCNN4, IRGC, SMG9, PLAUR, ZNF416, ZIK1, ZNF134, ZNF530, ZNF772, ZNF550, ZNF549, ZNF586, FKBP1AP1, ZNF776, CEACAM8, SHKBP1, LOC646862, ZNF584, RPS5, VASP, ZNF765, AURKC, ZNF805, ZNF460,
CYP2B7P, MYLK3, VPS35, ORC6, IQSEC3, HDIP1, ZNF304, TRAPPC2B, ZNF547, ZNF543, ZNF548, DHX34, GRWD1, ERVV-1, PHKB, C19orf81, RALGPS1, ACTMAP, BAX, PSPC1, ZNF577, SDR42E1, OR2L13, LTBP4, ZNF677,
ZNF665, SETD6, NDRG4, SNORA50A, SNORA46, ERVV-2, PSG3, PSG8, TBC1D5, ZIM3, DUXA, ZNF264, ZMYM5, ZMYM2, LOC100129617, YARS2, ZNF274, ZNF8, ALG10, ZFYVE16, THBS4, CEACAM21, AXL, B3GNT8, CYP2A13,
LYPD4, ERICH4, DMRTC2, ARHGEF1, RPS19, CD79A, DMAC2, CEACAM4, RABAC1, ATP1A3, CEACAM7, CYP2S1, HRC, TRPM4, PPFIA3, DYNLRB2, ZNF211, ZNF324B, ZNF446, ZSCAN4, ZNF773, SLC27A5, ZNF671, CEACAM1, PCAT19,
SYT10, GRIN2D, MARK4, CKM, N4BP1, GPT2, ZNF702P, ZNF816, ZNF816-ZNF321P, CALM3, NUMBL, H3-5, ZNF587, TAOK3, ZNF418, ITPKC, COQ8B, ZNF782, LOC100132781, ZNF510, LOC441455, HABP4, PRXL2C, ZNF367, CLEC6A,
LMX1B, HSD17B2, INTS13, CEACAM20, ETFRF1, CACNA1C-IT3, CACNA1C-AS4, DNM1L, ZNF160, ZNF415, LINC02909, IRAG2, CLEC4E, CLEC4D, PRG1, TEX101, DAB2IP, FPR3, ATF5, ZSCAN1, C19orf18, LOC100128398, MIR4300, ZNF705A, ZNF324,
AICDA, MFAP5, USP29, ZNF525, LINC00941, IPO8, CAPRIN2, CTNNA1, MIR4720, ZNF544, DDX11, RESF1, SPTBN4, IFFO1, GAPDH, SPSB2, ATN1, MRPL51, SCARNA10, C12orf57, NCAPD2, VAMP1, CD27, TAPBPL, CD27-AS1,
PTPN6, MIR200C, MIR141, RPL13P5, DSTNP2, ENO2, PHB2, SCARNA12, EMG1, MTX3, CEACAM5, CEACAM3, GRIK5, HNRNPUL1, CCDC97, ZNF574, CEACAM6, SIAH1, LOC100507577, ZNF154, ZNF551, ZNF552, GSK3A, CXCL17, ERF,
ZNF526, ABCC11, NANOG, NANOGNB, C1RL-AS1, C1RL, RBP5, C1R, CD163, CLSTN3, LPCAT3, C1S, PEX5, ACSM4, DPPA3, APOBEC1, GDF3, CLEC4C, HOMER1, ANKRD26P1, CD163L1, LINC00987, PZP2P, A2M-AS1, PZP,
GAN, FLJ13224, SINHCAF, BHLHE41, SSPN, RASSF8-AS1, MIR4302, ZNF814, ZNF417, ZNF468, FGFR1OP2, ZNF587B, CBLN1, SNAR-F, C16orf78, CDC14B, FAM90A2P, LINC00612, SHLD2P1, MEGF6, SHCBP1, ERGIC2, FAR2, LRRC23, LOC100507424,
RHNO1, DCP1B, CACNA1C-AS1, TULP3, NRIP2, LOC283440, ITFG2, FKBP4, LINC00940, ZNF83, FOXM1, PHC1, M6PR, C2CD5, XRCC1, WWP2, FOXJ2, C3AR1, CLEC4A, POU5F1P3, NECAP1, KLHL32, ZNF606, RIMKLB, FAM66C,
FAM90A1, FAM86FP, ZNF329, ZSCAN18, ZNF135, RCAN2, KLHL36, FGD4, LAG3, PTMS, ING4, PIANP, ACRBP, CD4, NOP2, LPAR5, CHD4, SCARNA11, MLF2, TPI1, PLEKHG6, TNFRSF1A, SCNN1A, DEDD2, EMBP1,
PALLD, SIGLEC12, ETNK1, MIR4323, LOC100505622, CYP2G1P, FUT2BP, BCO1, OPA3, DENND5B-AS1, ETFBKMT, AMN1, ABCC12, MANSC4, MRPS35, REP15, ZBTB45, DENND5B, ZNF841, ITFG1, GOLT1B, C12orf71, MED21, TM7SF3, ZNF473CR,
GCSH, SLC71A3P, PRUNE2, RIMS2, CNFN, LIPE, TMEM145, OVCH1, AGO2, SPATA31D3, SPATA31D1, DNAI7, POU2F2, WFDC1, CNOT1, CD177, MIR3649, FBXL14, SLC2A3, SPX, RNA5SP411, ZNF384, GNB3, GPR162, P3H3,
CDCA3, USP5, PTHLH, HSBP1, LONP2, ZNF419, RECQL, A2M, MLYCD, RASSF8, LDHB, LINC00477, LINC02167, MIR920, BMAL2, LINC00942, RAD52, ITPR2, KLC3, CIC, PAFAH1B3, PRR19, HSDL1, DNAAF1, LRTM2,
CIBAR2, ZDHHC7, A2ML1, KLRG1, KCNJ8, AUTS2, LTBR, MEAK7, COTL1, PTK2, COPS7A, CRSP8P, KLHL42, CYP2F1, KDM5A, IAPP, PYROXD1, LIG1, ADIPOR2, CMAS, STK38L, VRK3, LOC100130700, CCND2, LOC283914,
MEGF8, KCNG4, LOC400548, CMC2, CENPN, SNAR-A2, SNAR-A12, SNAR-C5, SNAR-C1, SNAR-C2, SNAR-A1, SNAR-A13, ABCC9, CCDC91, UBE2MP1, MYH9, KCNA5, KCNA1, TIGAR, LOC146481, NEDD4L, RUNX1, TPMT, NHLRC1, DDX11-AS1,
MPHOSPH6, ATMIN, MIR3182, CD9, CCDC77, SLCO1A2, MECOM, SLC6A13, PARP11, UNC13C, DDX12P, PRMT8, MBTPS1, KRAS, TRIM28, CRISPLD2, KIAA0513, SLCO1C1, CELF4, FGF6, FERRY3, RAD51AP1, KCNA6, GALNT8, DYRK4,
NDUFA9, FGF23, KDM1B, LOC643802, CTNNA3, KIF13A, DEK, USP17L4, SERINC5, USP17L1, CYLD, FUT2, CACNA2D1, OSGIN1, TMTC1, NECAB2, NICOL1, ASPNAT, TACC3, TMEM129, SLBP, FAM53A, PARD3, CHMP2A, UBE2M,
LINC00937, ENKD1, C16orf86, THAP11, NUTF2, CLMB, MIR1910, AKAP3, TSPAN11, LOC441454, USP10, ULBP3, RAET1K, RAET1E, RAET1G, ULBP2, ULBP1, LRP11, NOD2, SNX20, CNEP1R1, ADCY7, HEATR3, BRD7, SALL1,
GINS2, ZNF28, SLCO1B7, GYS2, DERA, MIR943, MTHFSD, FOXC2, FLJ30679, MIR550A2, MIR550B2, LINC00997, ZNRF2P1, MXD4, HAUS3, MIR4800, ACD, PARD6A, GFOD2, LINC01002, CENPT, RIPOR1, KBTBD2, RERGL, NTF3,
ZNF429, PPFIBP1, RAET1L, RAET1E-AS1, DNAJB6, MIR3974, SLCO1B3, CAPZA3, PLCZ1, TOX3, LINC00919, EMC8, ERP27, SMCO3, H2AJ, H4C16, WBP11, SKP1P2, CYBA, IL17C, MVD, FCGBP, MZF1, STRAP, EPS8,
NELFA, SCARNA22, LETM1, CRACR2A, FOXL1, DPY19L1P1, POLN, TLE6, GNA15, S1PR4, NCLN, CDK14, LOC146513, FOXF1, CARMIL2, LOC400558, SLC22A31, CDH15, SPATA2L, ZNF276, VPS9D1-AS1, SPATA33, VPS9D1, CHMP1A, CDK10,
DPEP1, TSNAXIP1, RANBP10, SNAI3, SLC2A14, SYT14P1, PLEKHJ1, MIR1227, AMH, MIR4321, CLEC2D, KCNIP4, TENT4B, LINC00917, LINC00304, LINC02911, CASC16, MIR5189, ZFPM1, ART4, ARHGDIB, PLEKHA5, MISP, PALM, C12orf60,
MIR4745, MAP1LC3B, AZU1, PTBP1, MIR3187, PLPPR3, PSG1, CLEC1A, CLEC7A, FAM66B, TLE5, CLEC9A, CLEC2A, CLEC2B, CLEC12B, CLEC12A, KLRF2, KLRF1, CD69, LOC100131691, TSPAN9, KLRC4, FGFR3, KLRC3, WNT5B,
ZNF556, ZNF554, ZNF555, ZNF57, ZNF77, CELF5, PSG10P, GADD45B, LMNB2, TIMM13, SPPL2B, LSM7, SNORD68, SGTA, SLC39A3, DIRAS1, LOC100506393, IZUMO4, CTCF, GSE1, GOLGA8B, OAZ1, JSRP1, PEAK3, LINGO3,
VWF, THOP1, LOC374443, FANCA, PLCG2, LOC550113, SF3A2, ACSF3, PSG11, KLK2, DOT1L, ANO2, GUCY2C, ZNF705G, ZNF469, PDE6H, MGP, POLRMT, HCN2, RNF126, FGF22, BSG, LMO3, C16orf95, KLRD1,
GABARAPL1, KLRK1, KLRC4-KLRK1, PSG6, PSG7, MGST1, CLEC1B, SLC38A8, CLECL1, MAGOHB, KLRA1P, CENPBD2P, TAS2R10, TAS2R8, TAS2R9, TAS2R7, TAS2R50, PRH1, TAS2R13, PRR4, PRH2, TAS2R14, STYK1, NSD2, RNF4,
RERG, TAF1C, LOC100289650, CNN2, CDT1, APRT, FENDRR, TMPRSS9, ZNF778, MOB3A, SNAI3-AS1, ADAT3, SCAMP4, TAS2R42, KLRB1, PSG2, SPG7, LMNTD1, PDE3A, GAMT, RPS15, DAZAP1, PCSK4, REEP6, ADAMTSL5,
C19orf25, PIK3C2G, APC2, PLBD1, AEBP2, MBD3, MEX3D, ATF7IP, R3HDM4, GZMM, CDC34, TPGS1, CIMAP1D, MADCAM1, ZC3H18, NKD1, EFNA2, SLCO1B1, FAM174C, KLRC1, CFAP99, ZNF423, ARHGAP45, ABCA7, PABPN1L,
TRAPPC2L, OR4F17, GRIN3B, TMEM259, WDR18, NUP62, IL4I1, MKNK2, CSNK1G2-AS1, BTBD2, CPNE7, TAS2R30, RNF166, USP17L8, PRB3, SIGLEC5, TMPRSS11F, CHD9, NDUFS7, MUM1, COX4I1, PLK5, UQCR11, PRSS57, C2CD4C,
PTPRO, TAS2R20, YBX3, ATP5F1D, MIDN, TAS2R31, CIRBP-AS1, PRB4, ZCCHC14, HSPH1, RETREG1, POLR2E, JPH3, LOC100287036, N4BP2L1, CSNK1G2, GPR12, CA5A, ABHD17A, KLF16, SPIRE2, TUBB3, MC1R, CENPBD1P, TCF25,
DEF8, ZAR1L, SHISA2, PRDM7, RNU6-78P, FSTL3, ZFYVE28, OLR1, ATP2C2, POLR1D, CIRBP, B4GALNT3, STARD13-AS, TAS2R46, MEDAG, CACNA2D4, GPX4, LINC01559, KISS1R, NINJ2, CCNA1, SERTM1, LINC01252, TLE2, RNF6,
SLC7A5, RFXAP, EXOSC8, ALG5, LOC100506314, AFG3L1P, MTIF3, GTF3A, RASL11A, SNORD102, SNORA27, RPL21, MICOS10P1, N4BP2L2-IT2, TPTE2P6, TPTE2, MAB21L1, TMEM52B, PLPP2, LINC00423, GNA11, LINC00421, CBARP, RFC3, GSX1,
NFRKB, APLP2, TMEM45B, PRDM10-DT, CPAP, LOC100288123, MIR1909, REXO1, KLHDC4, PSG5, PRDM10, ARID3A, MTMR6, CCDC169, NUP58, CDK8, ZNF595, RNF17, MIR614, GPRC5D, URAHP, GAS8-AS1, DRC4, PABPC3, USP12,
TEX26-AS1, C1QTNF9, N4BP2L2, LINC00398, ANKRD20A9P, AMER2, KL, SPMAP2, USPL1, URAD, CDX2, GOLGA8A, EMP1, NDFIP2-AS1, MANSC1, LOH12CR2, SOHLH2, PCOTH, C1QTNF9B, CYP2A7, PDX1, POSTN, SPART-AS1, HMGB1, SPATA13-AS1,
SPART, CSNK1A1L, RXFP2, SUPT20H, RPL13AP20, DDX47, POU4F1, RBM26, RBM26-AS1, SLC46A3, CABLES1, POMP, TCF3, LINC00547, MICU2, KLK15, GALNS, MIR613, LINC00327, RGS6, NDFIP2, PAN3-AS1, MIR2276, BCAT1, CBFA2T3,
CCDC169-SOHLH2, MTUS2-AS1, CDKN1B, LINC00544, UBL3, LINC00297, UFM1, LINC00426, LINC00332, LINC00548, ZNF718, NHLRC3, MIR4305, RPL13, SKA3, MRPL57, SAP18, ZDHHC20, LINC00331, OBI1, DUSP16, MIR320D1, KBTBD7, KBTBD6, ATP12A,
RNU6-76P, WASF3, MIER2, MPHOSPH8, BASP1P1, TAS2R19, LINC00366, FAM234B, DBNDD1, MIPEP, GPR19, PROSER1, STOML3, APOLD1, CREBL2, RBFOX1, SMAD9, PDS5B, OR7E37P, NAA16, AKTIP, SUGT1P3, MIR621, GJB2, GJB6,
MRPS31, MTRF1, CDYL2, WBP4, ATP5F1EP2, RNU6-52P, IL17D, EEF1AKMT1, SACS, LRP6, GSG1, ONECUT3, GJA3, MIR5006, PAN3, KANK1, ELF1, BRCA2, XPO4, RNU6-67P, BICD1, COG6, LRRC4C, ERC1, KCTD4,
AKAP11, NUFIP1, VWA8-AS1, HTR7P1, HNRNPA1L2, SGCG, SUGT1, PCDH17, SLC25A15, FOXO1, LINC00442, SMIM2-IT1, KATNAL1, ANKRD26P3

Gene list: MDAMB157
disease: carcinoma (mammary gland primary) (Cell Line Ontology, CLO_0007632)
